Organism: Xenopus laevis
Source: Alliance of Genome Resources disease annotations
Evidence codes: IEA electronic annotation

Associated genes (2):
- nav3.S (neuron navigator 3 S homeolog): implicated via orthology, IEA based on NAV3 (Hsa)
- nav3.L (neuron navigator 3 L homeolog): implicated via orthology, IEA based on NAV3 (Hsa)

Disease: neurodevelopmental disorder with poor or absent speech, dysmorphic facies, and behavioral abnormalities
An autosomal recessive intellectual developmental disorder characterized by global developmental delay including delays in walking and speech development, with some having hypotonia and inability to walk unsupported and most being nonverbal, intellectual disability ranging from mild to severe, and behavioral features including aggression, hyperactivity, and autism that has material basis in homozygous mutation in the NAV3 gene on chromosome 12q21.
Identifier: DOID:0070815
Synonyms: NAV3-ASSOCIATED NEURODEVELOPMENTAL DISORDER; NEDSFB; NEDUA; UMAIR-ALFADHEL NEURODEVELOPMENTAL DISORDER
Parent terms: is a autosomal recessive intellectual developmental disorder; is a Facies; is a Language Development Disorders
